Organism: Schizosaccharomyces pombe
Source: PomBase single-locus phenotype annotations

Genes whose perturbation gives this phenotype (2):
- ncs1 (calcium-binding protein): ncs1delta (deletion, microscopy) PMID:37815455
- pik1 (1-phosphatidylinositol 4-kinase Pik1): pik1delta (deletion, Epitope-tagged protein immunolocalization experiment data) PMID:32918581

Phenotype: decreased protein localization to Golgi apparatus, with protein mislocalized to cytosol
A cell phenotype observed in the vegetative growth phase of the life cycle in which the localization of a protein to the Golgi apparatus is decreased, and the protein is present in the cytosol instead.
Identifier: FYPO:0007489
Synonyms: decreased protein localisation to Golgi apparatus, with protein mislocalised to cytosol; decreased protein localization to Golgi apparatus, with protein mislocalized to cytosol during vegetative growth; reduced protein localization to Golgi apparatus, with protein mislocalized to cytosol
Parent terms: is a decreased protein localization to Golgi apparatus
